Organism: Homo sapiens
Source: Harmonizome dataset GeneRIF Biological Term Annotations
Set type: biological term
Association: gene-biological term associations from literature-supported statements describing functions of genes
Measurement: association by literature curation

Genes (51):
ACP5, ARL6IP1, ATR, BIRC5, BNIP3L, BRAF, CALCR, CCL2, CDC25C, CDC7, CDKN1A, CDKN1B, CHEK1, CHRM3, CYP11A1, CYP19A1, DDX5, DESI2, E2F1, ELANE, EMP1, EXO1, FAM20A, H19, H2AX,
IFNAR1, IFNAR2, KDM5A, MFSD12, MIR21, MOS, MPO, NFATC1, P2RY4, PAX6, PDE3A, PTBP1, PTEN, RAD18, REV1, RIT1, SHH, STK11, SUZ12, TERT, TGM2, TOP1, TOP2B, TP53, TRPC6,
WTAP

Gene list: arrested
